Gene set: Cowpox virus CPXV051 protein (gene: CPXV051 CDS)
Species: Homo sapiens
Database: Enrichr library Virus-Host PPI P-HIPSTer 2020
Set type: human proteins that interact, or are predicted to interact, with a virus or viral protein
Resource: http://phipster.org/

Genes (9):
ATM, FTHL17, GRB2, QKI, RRM2, RRM2B, SRC, STAT1, STAT3
